Gene list: c1qb
Organism: Homo sapiens
Source: Harmonizome dataset GeneRIF Biological Term Annotations
Set type: biological term
Association: gene-biological term associations from literature-supported statements describing functions of genes
Measurement: association by literature curation
complement component 1, q subcomponent, B chain. This gene encodes a major constituent of the human complement subcomponent C1q. C1q associates with C1r and C1s in order to yield the first component of the serum complement system. Deficiency of C1q has been associated with lupus erythematosus and glomerulonephritis. C1q is composed of 18 polypeptide chains: six A-chains, six B-chains, and six C-chains. Each chain contains a collagen-like region located near the N terminus and a C-terminal globular region. The A-, B-, and C-chains are arranged in the order A-C-B on chromosome 1. This gene encodes the B-chain polypeptide of human complement subcomponent C1q [provided by RefSeq, Jul 2008] (NCBI Entrez Gene Database, 713)

Genes (3):
C1QB C1QC C1QA
